Gene set: SNU1196
Species: Homo sapiens
Database: Harmonizome dataset CCLE Cell Line Gene Mutation Profiles
Description: cell line derived from biliary_tract (Cancer Cell Line Encyclopedia)
Set type: cell line
Association: gene-cell line associations by mutation of gene in cell line
Measurement: gene mutation by hybrid capture sequencing

Genes (94):
EPHA6, AKAP9, ZNF497, AAK1, GCNT2, VEGFC, PCDH15, PAX3, CLTCL1, VPS13B, NPRL2, CEP43, MFSD2A, BRSK2, SMAD4, NTRK3, CDKL4, AURKC, PI4K2B, HBD, HIP1, PRKCA, MTMR11, MAST2, NCAM1,
GOLGA5, TSC1, TEC, ROR2, ADGRG4, IL1A, EGF, CREB3L2, PKDCC, CHD1, PIK3C2G, MYLK, PDE4DIP, ADAM28, MTOR, MAP2K5, KAT6B, AKAP12, MAP3K1, MYO3A, ITPR2, PPM1E, RPS6KL1, TP53, PRKD3,
CASP7, FLI1, SLC45A3, BTG1, TRIM33, HIF1A, ITGB1, PDGFRB, CDK11B, PRKDC, NPR1, TAF1L, ETV1, RAPGEF2, ADAM17, TRPS1, NEK3, CHRNA5, STRADA, PIKFYVE, MIEN1, SSU72, RECQL4, ADCK1, NR1H2,
MAF, CTTN, ADAM29, P4HB, TIE1, ALPK1, LAMA1, MAP3K5, SLC6A8, FN1, ILK, CACNB2, PRKCZ, MAP3K14, AFDN, PHKG1, FOXP1, HNF1A, ROBO1
